Organism: Caenorhabditis elegans
Source: Alliance of Genome Resources disease annotations
Evidence codes: IEA electronic annotation

Associated genes (3):
- aat-1 (Large neutral amino acids transporter small subunit 1): marker via orthology, IEA based on SLC7A5 (Hsa)
- aat-2 (Amino Acid Transporter): marker via orthology, IEA based on SLC7A5 (Hsa)
- aat-3 (Large neutral amino acids transporter small subunit 1): marker via orthology, IEA based on SLC7A5 (Hsa)

Further genes annotated to more specific terms (87):
dct-15 elt-1 ugt-37 let-60 gst-23 ugt-42 xpo-1 cyn-7 ifd-2 gst-25 ctf-4 gsa-1 K08B4.7 F56A4.3 F59F5.3 plr-1 cpi-2 ZK697.8 tax-6 let-756 rnt-1 B0205.4 set-16 Y38H6C.8 Y45G12C.3
mrp-1 cyc-2.2 agt-1 sma-4 gst-10 mthf-1 cyn-1 ncam-1 nhr-188 mrp-2 mrp-7 ugt-40 bec-1 pbrm-1 Y46B2A.3 daf-4 obr-1 ugt-39 clec-86 T22F3.12 ugt-62 nhr-253 F56A4.4 sox-2 idh-2
zmp-3 F11E6.8 K03B8.6 cyn-2 zmp-2 ugt-41 idh-1 apr-1 cyc-2.1 glp-1 R09H10.3 hsp-90 daf-18 abts-1 let-526 epg-9 lrp-2 mes-2 gst-41 nex-2 mom-2 nhr-189 cpi-1 K05B2.2 rac-2
cyn-3 lin-12 try-3 hda-6 cnp-2 gst-1 ugt-52 ugt-61 lin-45 zmp-5 K09A9.6 nhr-159

Disease: bile duct carcinoma
A bile duct cancer that has material basis in abnormally proliferating cells derives from epithelial cells.
Identifier: DOID:4897
Parent terms: is a carcinoma; is a bile duct cancer
Child terms with annotated genes: bile duct adenocarcinoma (90)
